ARMH3 (Homo sapiens): relations recorded in MSigDB transcription factor motif sets

ARMH3 has its expression controlled by HNF1A; LEF1.